Phenotype: stress resistance: abnormal
Species: Candida albicans SC5314
Database: Candida Genome Database phenotype annotations
Description: The level of resistance to stress conditions.

Genes whose perturbation gives this phenotype (1):
- DHH1 (DExD/H-box ATP-dependent RNA helicase): null, homozygous diploid, classical genetics, shows induction of stress-associated phenotypes in the absence of stressors PMID:40096135
